Transcription factor: FOS (Fos proto-oncogene, AP-1 transcription factor subunit)
Species: Homo sapiens
Database: ChEA3 tissue library, other lower GI
Content: genes co-expressed with the factor in samples of this tissue

Co-expressed genes (300):
DUSP1, EGR1, DEFA5, RGS1, ADAMDEC1, JUN, RP4-641G12.4, FOSB, JUNB, DEFA6, IRF8, BTG2, CLCA1, NR4A1, KLF4, CYCSP39, SIK1, SLCO2B1, DNASE1, CD163L1, TRIB1, SOCS3, GEM, ZFP36, CSF1R,
IL10RA, KDM5D, STAB1, CSRNP1, ATF3, ATOH1, ALDOB, HRH3, CTSS, IRF1, MCF2L, RP11-641D5.1, PGLYRP4, RP11-761N21.2, FCGBP, RP5-1009N12.1, COL6A5, TMEM176B, DEFA4, SERPINB1, NFKBIZ, LGALS2, ADAMTS14, CHAT, MUC2,
CCL11, LGALS4, CASP1, APOLD1, CCL21, PPP1R16B, TMPRSS2, RASSF5, JAML, PECAM1, DDX3Y, PLCB2, ARHGAP4, DPEP1, DUSP5, HBEGF, MGAT4A, SLC17A4, TNFAIP3, SLC7A9, NR1H4, C7, PLP1, NFKBIA, PLA2G2A,
RP11-96J15.1, MEP1A, SEMA6D, ADH1B, SOX10, ATP10B, CD209, IL17A, ETS2, SYK, EPCAM, PTGER4, HEPACAM2, NR5A2, PRODH, WDFY4, MXD1, CD74, REG3A, TMEM176A, CPA3, NLRP6, AQP1, PTK2B, INPP5D,
HLA-DPA1, ZZEF1, SLC6A4, GUCA2A, TFF3, SEMA3B, BNIP5, JUND, SPTBN1, FGD2, ACE, SLC22A23, CH507-42P11.8, NR3C2, KBTBD11, KLF2, ASS1, GPA33, ANKS4B, GPR31, RAD17P1, SOWAHA, KRT1, PLAC8, SEMA6A,
PLXNA2, C1QB, ARHGEF10L, MAS1L, OLFM4, RLBP1, MS4A7, BHLHE40, PPP1R15A, CLDN2, SLC27A2, POF1B, ARHGAP27, SLC23A1, PTPRE, HNF4G, TLR12P, CORO2A, EIF4HP1, GPR160, TSPAN3, URAD, CTLA4, NKX2-3, LRRC19,
PIK3C2B, VDR, PCSK1, NCOA7, MICAL3, TNFRSF11A, CASP5, GOLIM4, ANO7, CYP27A1, ATP1A1, CCN1, DCAF11, ADGRG7, CLEC10A, SLC18A3, USH1C, VSIR, RALGDS, TMC8, SLC6A14, CPO, AC018463.5, CCNL1, SULT1B1,
LRRC66, FUCA1, REG4, B3GALT5, IQCJ-SCHIP1, HLA-DRB1, ELF3, PDLIM3, FUT3, SLC37A1, C11orf96, ABR, FCGRT, GSDMB, NSG2, AC255361.1, DMBT1, TSPAN8, DLL4, HMX3, VCAM1, MYO18A, HSD3B2, PLD1, LIPH,
AGR2, GSTA1, VIL1, NHSL1, CDX2, CYTIP, KRT8, RAPGEF5, ANO9, RAB11FIP1, B3GNT7, MYO7B, ADTRP, C1QC, SLC34A3, SLCO2A1, CDH17, PIGR, EFHD2, UBA7, INAVA, GRIK3, AKAP1, PLN, RP11-72I8.2,
CMIP, TMEM45B, ATP8B1, PRKCB, PIM1, MYO1A, ANPEP, SHBG, MTMR11, FARP2, TPM1, AD000091.3, GRB2, SFXN3, STAT3, GATA1, TMEM106C, LIMA1, YBX2, MORC4, SLC5A12, SELE, HKDC1, ACACB, DNASE1L3,
NAALADL1, IRF4, PRR5L, GALNT8, C2orf72, SELENOP, TNFRSF14, RHOB, GALNT5, XPNPEP2, C1QA, PLB1, DOCK2, DEF6, CDH5, DUOX2, TPSB2, IGHM, ST14, TTC24, TXLNGY, CCL24, HHLA2, MICALL2, TLX2,
CHRM4, LAPTM5, CLRN3, DDC, FGD3, GIMAP1-GIMAP5, LYVE1, GIMAP8, NOS2, GK, CTSG, KLF13, IGKV1D-33, MCL1, GRK2, NGB, CEBPE, OAT, NDRG1, GNA11, DENND10P1, NCF4, EREG, CEACAM16, RPL30P4
